Transcription factor: TIGD2 (tigger transposable element derived 2)
Species: Homo sapiens
Database: ChEA3 tissue library, liver
Content: genes co-expressed with the factor in samples of this tissue

Co-expressed genes (300):
SLC31A1 ABAT DBT PI4K2B SLC25A15 SCP2 GBA3 SLC35D1 TDO2 SUCLG2 CTSO ALDH8A1 MMUT DMGDH ACADL SLC38A4 SEPSECS TAPT1 SMIM14 EHHADH SAR1B ACADSB APOF ARG1 TTPA
BCKDHB SLC46A3 MBL2 PDSS2 TCAIM KMO HSD17B4 BHMT2 HAO1 ETNPPL NBPF13P F9 PGM1 BKGD AKR1D1 NAT2 PAIP2B ALDH6A1 NNT C8B SLC27A2 CYP2J2 PON1 CYP39A1 SLC25A13
PCYOX1 MTARC2 ACBD5 GYS2 CFI PBLD HSD17B6 ALDH9A1 ALDH5A1 ABCG8 CD302 IYD CYP4F3 C6 HADH SLC22A1 GHR MAT1A AADAT MTTP SLC10A1 BAAT DHTKD1 ACADM GLYATL1
PRRG4 DNAJC25 CYP2C9 EPB41L4B NADK2 GLS2 KLKB1 HPX SLC16A2 PIPOX ADH1B HSDL2 SLC25A20 AASS AGL XDH TUBE1 MCCC2 GC CDO1 ENPEP PAH AK3 UGP2 ADH6
ISOC1 TMEM192 ENTPD5 SHMT1 KLHL2 GATM SLC41A2 ACSL1 A1CF ACVR1C CYP8B1 SFXN1 GNE MOGAT2 DPYS CYP4F2 NDFIP1 CLPX PCTP GLYAT PROS1 PCCA DMRTA1 BHMT SOWAHB
MASP1 PANK1 CBR4 GGCX FMO4 CYP4V2 HSD17B13 SC5D C1S GPD1 CREBL2 PDE3B SELENOP RIDA PON3 F11 SLCO2B1 ATP11C C1RL BCHE ALDOB CMBL SLC22A3 FOLH1B HSD11B1
TMEM220 HGD SLC2A2 TPMT PID1 AGMAT HAO2 CPN2 KCND3 CAT OGDHL DEPDC7 SERPINC1 GIPC2 TMT1A ACAA2 AGXT2 NR3C2 PLPP3 NR1H4 PHAF1 TRPM8 ACOT12 FAM8A1 QDPR
BBOX1 ADH1C ACSM2B OTC IGF1 GBP7 PNPO ST3GAL6 RANBP3L IVD FMO3 ADK ADH4 C8A TTPAL PIK3R1 SLCO1B1 ALDH2 MYO1B SDHD CYP2C8 HMGCS2 ACOX1 ABCA8 RAB33B
DCUN1D4 THNSL1 HIBADH EPHX2 IQGAP2 GOT2 MTARC1 INHBC ATL2 ECM2 ABCA6 AADAC C9 CFHR4 SLC9B2 FOLH1 PLPBP RUNDC3B ACSM2A C1R ABCG2 FH RDH16 F13B AR
TLCD4 CFHR2 DAO NIT2 SLC35A3 DIO1 AZGP1 GCDH CLYBL PPP1R3B NUDT12 CPS1 ZNF385B SPRYD4 ST6GAL1 HMGCL FGG ACO1 SRD5A2 MMAA ITIH4 FMO5 FAM149A FYB2 ALB
WWP1 ACOX2 N4BP2L1 HOOK1 CYP2C18 SEC24B ABCA5 SORL1 GPLD1 AFM MPDZ MOCOS PCCB BTD CFHR3 C3P1 FBP1 ACACB ALDH1B1 GRAMD1C ADHFE1 CIDEB SALL1 WDR72 SLC6A1
UROC1 LIPG ATPAF1 ACAT1 HOGA1 EVA1A IL13RA1 NUGGC MRO MRC1 ZFP1 SULT2A1 LDHD PEX13 SARDH SS18L1 KCNJ8 SORD GCH1 SRD5A1 ADH1A GJB2 NDUFS1 SLC27A5 SLC17A1
